Organism: Candida dubliniensis CD36
Source: Gene Ontology annotations
Aspect: biological process
Evidence codes: IEA electronic annotation

Genes annotated directly (2):
- CD36_72250 (U6 snRNA complex subunit): acts upstream of or within, IEA
- RAT1 (ssRNA exonuclease): acts upstream of or within, IEA

Further genes annotated to more specific terms (10):
- CD36_73530 (CCR4-NOT core subunit)
- CD36_11570 (exosome catalytic subunit)
- DCP2 (decapping enzyme complex catalytic subunit)
- CD36_03170 (polyadenylate-binding protein)
- CD36_41980 (exosome non-catalytic core subunit)
- PAPalpha
- RRP6 (exosome component 3'-5' exonuclease)
- CD36_28180 (ribosome dissociation factor)
- CD36_11150 (uncharacterized protein)
- CD36_70460 (uncharacterized protein)

GO term: nuclear-transcribed mRNA catabolic process
The chemical reactions and pathways resulting in the breakdown of nuclear-transcribed mRNAs in eukaryotic cells.
Identifier: GO:0000956
Synonyms: nuclear mRNA breakdown; nuclear mRNA catabolism; nuclear mRNA degradation
Parent terms: is a mRNA catabolic process
Child terms with annotated genes: nuclear-transcribed mRNA catabolic process, nonsense-mediated decay (2); nuclear-transcribed mRNA catabolic process, deadenylation-dependent decay (2); nuclear-transcribed mRNA poly(A) tail shortening (2); nuclear-transcribed mRNA catabolic process, non-stop decay (1); nuclear mRNA surveillance (5)
